Organism: Mus musculus
Source: miEAA, GO Annotations indirect mature

microRNAs (33):
- mmu-let-7b-5p
- mmu-miR-1187
- mmu-miR-1195
- mmu-miR-1198-5p
- mmu-miR-124-3p
- mmu-miR-15a-5p
- mmu-miR-17-5p
- mmu-miR-26a-5p
- mmu-miR-3082-5p
- mmu-miR-3089-5p
- mmu-miR-329-3p
- mmu-miR-335-3p
- mmu-miR-340-5p
- mmu-miR-34b-5p
- mmu-miR-362-3p
- mmu-miR-362-5p
- mmu-miR-375-3p
- mmu-miR-425-5p
- mmu-miR-466a-5p
- mmu-miR-466d-5p
- mmu-miR-466e-5p
- mmu-miR-466f-3p
- mmu-miR-466i-3p
- mmu-miR-466i-5p
- mmu-miR-466k
- mmu-miR-466l-5p
- mmu-miR-466p-5p
- mmu-miR-467f
- mmu-miR-511-3p
- mmu-miR-665-3p
- mmu-miR-669f-3p
- mmu-miR-706
- mmu-miR-804

microRNA set: adiponectin-activated signaling pathway (GO:0033211)
